# neurotransmitter receptor transport, endosome to postsynaptic membrane

Organism: Macaca mulatta
Source: Gene Ontology annotations
Aspect: biological process
Evidence codes: IBA biological aspect of ancestor; IEA electronic annotation

The directed movement of neurotransmitter receptor from the postsynaptic endosome to the postsynaptic membrane in transport vesicles.

Genes annotated directly (1):
- NSG1 (neuronal vesicle trafficking associated 1): involved in, IEA

Genes annotated directly: involved in, IBA (5):
A0A1D5QGH4, GRIP1, GRIP2, LRRC7, RAB11A

Identifier: GO:0098887
Parent terms: is a neurotransmitter receptor transport to postsynaptic membrane; is a neurotransmitter receptor transport, endosome to plasma membrane
